Organism: Homo sapiens
Source: Harmonizome dataset GO Biological Process Annotations 2023
Set type: biological process
Association: gene-biological process associations from curated gene annotations
Measurement: association by literature curation

Genes (13):
- SLC22A2 (solute carrier family 22 member 2)
- SLC22A5 (solute carrier family 22 member 5)
- SLC5A7 (solute carrier family 5 member 7)
- SEC14L1 (SEC14 like lipid binding 1)
- SLC44A5 (solute carrier family 44 member 5)
- SLC44A1 (solute carrier family 44 member 1)
- SLC44A4 (solute carrier family 44 member 4)
- SLC25A19 (solute carrier family 25 member 19)
- SLC6A20 (solute carrier family 6 member 20)
- SLC22A1 (solute carrier family 22 member 1)
- SLC22A3 (solute carrier family 22 member 3)
- SLC44A2 (solute carrier family 44 member 2 (CTL2 blood group))
- SLC22A4 (solute carrier family 22 member 4)

Gene set: quaternary ammonium group transport
The directed movement into, out of or within a cell, or between cells, by means of some agent such as a transporter or pore of quaternary ammonium compounds, any compound that can be regarded as derived from ammonium hydroxide or an ammonium salt by replacement of all four hydrogen atoms of the NH4+ ion by organic groups. (Gene Ontology, GO_0015697)
Link: http://amigo.geneontology.org/amigo/term/GO_0015697
